positive regulation of myoblast proliferation (GO:2000288)
Rattus norvegicus, miEAA, GO Annotations indirect mature

microRNAs (5):
- rno-miR-200a-3p
- rno-miR-1-3p
- rno-miR-34a-3p
- rno-miR-206-3p
- rno-miR-320-3p
